Curated Gene Ontology annotations of one organism
Evidence codes: ISS sequence or structural similarity

2-(3-amino-3-carboxypropyl)histidine synthase complex (cellular component, GO:0120513)
- DPH2 (2-(3-amino-3-carboxypropyl)histidine synthase subunit 2): part of, ISS
- DPH1 (2-(3-amino-3-carboxypropyl)histidine synthase subunit 1): part of, ISS

DASH complex (cellular component, GO:0042729)
- SPC19 (DASH complex subunit SPC19): part of, ISS
- DAD3 (DASH complex subunit DAD3): part of, ISS
- DAD2 (DASH complex subunit DAD2): part of, ISS
- DAM1 (DASH complex subunit DAM1): part of, ISS
- DAD1 (DASH complex subunit DAD1): part of, ISS

Golgi membrane (cellular component, GO:0000139)
- YOP1 (Protein YOP1): located in, ISS
- ATG9 (Autophagy-related protein 9): located in, ISS

Ndc80 complex (cellular component, GO:0031262)
- NDC80 (Probable kinetochore protein NDC80): part of, ISS
- SPC24 (Probable kinetochore protein SPC24): part of, ISS
- SPC25 (Probable kinetochore protein SPC25): part of, ISS
- NUF2 (Probable kinetochore protein NUF2): part of, ISS

Prp19 complex (cellular component, GO:0000974)
- CWC2 (Pre-mRNA-splicing factor CWC2): part of, ISS

Set1C/COMPASS complex (cellular component, GO:0048188)
- SET1 (Histone-lysine N-methyltransferase, H3 lysine-4 specific): part of, ISS

chromosome (cellular component, GO:0005694)
- SPT6 (Transcription elongation factor SPT6): located in, ISS
- RAD5 (DNA-dependent ATPase/E3 ubiquitin-protein ligase RAD5): located in, ISS
- SET5 (Histone-lysine N-methyltransferase SET5): located in, ISS
- ESA1 (Histone acetyltransferase ESA1): located in, ISS
- POB3 (FACT complex subunit POB3): located in, ISS

cis-Golgi network membrane (cellular component, GO:0033106)
- SVF1 (Ceramide-binding protein SVF1): located in, ISS

cytoplasm (cellular component, GO:0005737)
- SFH5 (Phosphatidylinositol transfer protein SFH5): located in, ISS
- RLP24 (Ribosome biogenesis protein RLP24): located in, ISS
- CTR86 (Ataxin-10 homolog): located in, ISS
- DPH2: located in, ISS
- GLR1 (Glutathione reductase): located in, ISS
- DPH1: located in, ISS
- AMN1 (Antagonist of mitotic exit network protein 1): located in, ISS
- ATG4 (Probable cysteine protease ATG4): located in, ISS
- ATG1 (Serine/threonine-protein kinase ATG1): located in, ISS
- ATG13 (Autophagy-related protein 13): located in, ISS
- RMT2 (Protein arginine N-methyltransferase 2): located in, ISS
- TRM10 (tRNA (guanine(9)-N1)-methyltransferase): located in, ISS
- SOD1 (Superoxide dismutase [Cu-Zn] 1): located in, ISS
- EFT1 (Elongation factor 2): located in, ISS
- GLC3 (1,4-alpha-glucan-branching enzyme): located in, ISS
- TRR1 (Thioredoxin reductase): located in, ISS
- ATG26 (Sterol 3-beta-glucosyltransferase): located in, ISS
- BUD32 (EKC/KEOPS complex subunit BUD32): located in, ISS
- SRP68 (Signal recognition particle subunit SRP68): located in, ISS
- PNO1 (Pre-rRNA-processing protein PNO1): located in, ISS
- DEHA2D06534g (Acyl-protein thioesterase 1): located in, ISS
- BCP1 (Protein BCP1): located in, ISS
- PGK1 (Phosphoglycerate kinase): located in, ISS
- DUS3 (tRNA-dihydrouridine(47) synthase [NAD(P)(+)]): located in, ISS
- SET5: located in, ISS
- DEF1 (RNA polymerase II degradation factor 1): located in, ISS
- IML2 (Inclusion body clearance protein IML2): located in, ISS
- SVF1: located in, ISS
- DEHA2B14960g (Leucine aminopeptidase 2): located in, ISS
- YAE1 (Protein YAE1): located in, ISS

cytoplasmic side of endoplasmic reticulum membrane (cellular component, GO:0098554)
- ALG1 (Chitobiosyldiphosphodolichol beta-mannosyltransferase): is active in, ISS

cytoplasmic vesicle membrane (cellular component, GO:0030659)
- ATG9: located in, ISS

cytosol (cellular component, GO:0005829)
- NCS2 (Cytoplasmic tRNA 2-thiolation protein 2): located in, ISS
- NCS6 (Cytoplasmic tRNA 2-thiolation protein 1): located in, ISS

endoplasmic reticulum (cellular component, GO:0005783)
- SRP68: located in, ISS

endoplasmic reticulum lumen (cellular component, GO:0005788)
- KAR2 (Endoplasmic reticulum chaperone BiP): located in, ISS

endoplasmic reticulum membrane (cellular component, GO:0005789)
- SFH5: located in, ISS
- ALG8 (Dolichyl pyrophosphate Glc1Man9GlcNAc2 alpha-1,3-glucosyltransferase): located in, ISS; is active in, ISS
- ALG2 (Alpha-1,3/1,6-mannosyltransferase ALG2): located in, ISS
- SEC11 (Signal peptidase complex catalytic subunit SEC11): located in, ISS
- ATG2 (Autophagy-related protein 2): located in, ISS
- YOP1: located in, ISS
- ALG14 (UDP-N-acetylglucosamine transferase subunit ALG14): located in, ISS
- SPC3 (Signal peptidase complex subunit 3): located in, ISS
- ALG10 (Dol-P-Glc:Glc(2)Man(9)GlcNAc(2)-PP-Dol alpha-1,2-glucosyltransferase): located in, ISS
- ALG3 (Dol-P-Man:Man(5)GlcNAc(2)-PP-Dol alpha-1,3-mannosyltransferase): located in, ISS
- ERF4 (Ras modification protein ERF4): located in, ISS
- ALG11 (GDP-Man:Man(3)GlcNAc(2)-PP-Dol alpha-1,2-mannosyltransferase): located in, ISS
- TSC10 (3-ketodihydrosphingosine reductase TSC10): located in, ISS
- ATG9: located in, ISS
- ALG1: located in, ISS
- SVF1: located in, ISS
- ERF2 (Palmitoyltransferase ERF2): located in, ISS

endosome membrane (cellular component, GO:0010008)
- SNX4 (Sorting nexin-4): located in, ISS
- YPT35 (Endosomal/vacuolar adapter protein YPT35): located in, ISS

glyoxysome (cellular component, GO:0009514)
- ICL1 (Isocitrate lyase): located in, ISS

membrane (cellular component, GO:0016020)
- ATG26: located in, ISS

mitochondrial inner membrane (cellular component, GO:0005743)
- QCR2 (Cytochrome b-c1 complex subunit 2, mitochondrial): located in, ISS
- COX16 (Cytochrome c oxidase assembly protein COX16, mitochondrial): located in, ISS
- COX9 (Cytochrome c oxidase subunit 9, mitochondrial): located in, ISS
- ATM1 (Iron-sulfur clusters transporter ATM1, mitochondrial): located in, ISS
- MRS2 (Mitochondrial inner membrane magnesium transporter MRS2): located in, ISS
- COX1 (Cytochrome c oxidase subunit 1): located in, ISS
- COX3 (Cytochrome c oxidase subunit 3): located in, ISS
- COB (Cytochrome b): located in, ISS
- RMD9 (RNA-binding protein RMD9, mitochondrial): located in, ISS
- QCR7 (Cytochrome b-c1 complex subunit 7): located in, ISS
- COX2 (Cytochrome c oxidase subunit 2): located in, ISS
- TIM22 (Mitochondrial import inner membrane translocase subunit TIM22): located in, ISS

mitochondrial intermembrane space (cellular component, GO:0005758)
- CCP1 (Cytochrome c peroxidase, mitochondrial): located in, ISS
- CYM1 (Presequence protease, mitochondrial): located in, ISS

mitochondrial matrix (cellular component, GO:0005759)
- ETR1 (Enoyl-[acyl-carrier-protein] reductase 1, mitochondrial): located in, ISS
- DEHA2E13750g (Succinate dehydrogenase assembly factor 2, mitochondrial): located in, ISS
- ISU1 (Iron sulfur cluster assembly protein 1, mitochondrial): located in, ISS
- CPA1 (Carbamoyl phosphate synthase arginine-specific small chain): located in, ISS
- HEM1 (5-aminolevulinate synthase, mitochondrial): located in, ISS
- DEHA2G06622g (Succinate dehydrogenase assembly factor 3, mitochondrial): located in, ISS
- ETR2 (Enoyl-[acyl-carrier-protein] reductase 2, mitochondrial): located in, ISS
- CCP1: located in, ISS
- DEHA2E01232g (Probable superoxide dismutase [Mn], mitochondrial): located in, ISS
- CAF17 (Iron-sulfur cluster assembly factor IBA57 homolog, mitochondrial): located in, ISS
- CYM1: located in, ISS

mitochondrial outer membrane (cellular component, GO:0005741)
- CBR1 (NADH-cytochrome b5 reductase 1): located in, ISS

mitochondrion (cellular component, GO:0005739)
- GLR1: located in, ISS
- CCM1 (Mitochondrial 15S rRNA processing factor CCM1): located in, ISS
- PGK1: located in, ISS
- PUS5 (21S rRNA pseudouridine(2819) synthase): located in, ISS

nuclear membrane (cellular component, GO:0031965)
- ALG14: located in, ISS

nucleolus (cellular component, GO:0005730)
- NOP14 (Probable nucleolar complex protein 14): located in, ISS

nucleus (cellular component, GO:0005634)
- RLP24: located in, ISS
- SPT6: located in, ISS
- RAD5: located in, ISS
- IPI3 (Pre-rRNA-processing protein IPI3): located in, ISS
- AMN1: located in, ISS
- ATG4: located in, ISS
- RMT2: located in, ISS
- TRM10: located in, ISS
- TRM61 (tRNA (adenine(58)-N(1))-methyltransferase catalytic subunit TRM61): located in, ISS
- RIX1 (Pre-rRNA-processing protein RIX1): located in, ISS
- CWC15 (Pre-mRNA-splicing factor CWC15): located in, ISS
- CHL1 (ATP-dependent DNA helicase CHL1): located in, ISS
- BUD32: located in, ISS
- RAI1 (Decapping nuclease RAI1): located in, ISS
- SPC19: located in, ISS
- DAD3: located in, ISS
- MPH1 (ATP-dependent DNA helicase MPH1): located in, ISS
- DEHA2D06534g: located in, ISS
- DAD2: located in, ISS
- BCP1: located in, ISS
- DUS3: located in, ISS
- SPC25: located in, ISS
- SET5: located in, ISS
- IPI1 (Pre-rRNA-processing protein IPI1): located in, ISS
- DEF1: located in, ISS
- RAD18 (Postreplication repair E3 ubiquitin-protein ligase RAD18): located in, ISS
- ESA1: located in, ISS
- DAM1: located in, ISS
- POB3: located in, ISS
- TRM6 (tRNA (adenine(58)-N(1))-methyltransferase non-catalytic subunit TRM6): located in, ISS
- IML2: located in, ISS
- SVF1: located in, ISS
- DEHA2B14960g: located in, ISS
- DAD1: located in, ISS
- YAE1: located in, ISS

peroxisomal matrix (cellular component, GO:0005782)
- PEX5 (Peroxisomal targeting signal receptor): located in, ISS

peroxisomal membrane (cellular component, GO:0005778)
- PEX6 (Peroxisomal ATPase PEX6): located in, ISS

phagophore assembly site (cellular component, GO:0000407)
- ATG4: located in, ISS
- ATG13: located in, ISS

phagophore assembly site membrane (cellular component, GO:0034045)
- ATG2: located in, ISS
- ATG1: located in, ISS
- ATG16 (Autophagy protein 16): located in, ISS
- SNX4: located in, ISS
- ATG9: located in, ISS

vacuolar membrane (cellular component, GO:0005774)
- ATG8 (Autophagy-related protein 8): located in, ISS
- PPN1 (Endopolyphosphatase): located in, ISS
- VMA11 (V-type proton ATPase subunit c'): located in, ISS
- YPT35: located in, ISS
- DEHA2F06380g (Vacuolar membrane protease): located in, ISS

1,4-alpha-glucan branching enzyme activity (molecular function, GO:0003844)
- GLC3: enables, ISS

2-(3-amino-3-carboxypropyl)histidine synthase activity (molecular function, GO:0090560)
- DPH2: contributes to, ISS
- DPH1: enables, ISS; contributes to, ISS

21S rRNA pseudouridine(2819) synthase activity (molecular function, GO:0160143)
- PUS5: enables, ISS

3'-5' DNA helicase activity (molecular function, GO:0043138)
- MPH1: enables, ISS

3-dehydrosphinganine reductase activity (molecular function, GO:0047560)
- TSC10: enables, ISS

4 iron, 4 sulfur cluster binding (molecular function, GO:0051539)
- DPH2: enables, ISS
- DPH1: enables, ISS

5'-3' DNA helicase activity (molecular function, GO:0043139)
- CHL1: enables, ISS

5-aminolevulinate synthase activity (molecular function, GO:0003870)
- HEM1: enables, ISS

ATP binding (molecular function, GO:0005524)
- DEHA2E16742g (Meiotic recombination protein DMC1): enables, ISS

ATP hydrolysis activity (molecular function, GO:0016887)
- RAD5: enables, ISS
- PEX6: enables, ISS
- SWR1 (Chromatin remodeling protein SWR1): enables, ISS
- INO80 (Chromatin-remodeling ATPase INO80): enables, ISS
- CHL1: enables, ISS
- SPB4 (ATP-dependent rRNA helicase SPB4): enables, ISS
- MPH1: enables, ISS
- KAR2: enables, ISS
- RRP3 (ATP-dependent rRNA helicase RRP3): enables, ISS

ATP-dependent H2AZ histone chaperone activity (molecular function, GO:0140849)
- SWR1: enables, ISS

ATP-dependent activity, acting on DNA (molecular function, GO:0008094)
- RAD5: enables, ISS

DNA polymerase activity (molecular function, GO:0034061)
- POL2 (DNA polymerase epsilon catalytic subunit A): enables, ISS

DNA strand exchange activity (molecular function, GO:0000150)
- DEHA2E16742g: enables, ISS

GDP-Man:Man(1)GlcNAc(2)-PP-Dol alpha-1,3-mannosyltransferase activity (molecular function, GO:0004378)
- ALG2: enables, ISS

GDP-Man:Man(2)GlcNAc(2)-PP-Dol alpha-1,6-mannosyltransferase activity (molecular function, GO:0102704)
- ALG2: enables, ISS

GDP-Man:Man(3)GlcNAc(2)-PP-Dol alpha-1,2-mannosyltransferase activity (molecular function, GO:0004377)
- ALG11: enables, ISS

GMP synthase (glutamine-hydrolyzing) activity (molecular function, GO:0003922)
- GUA1 (GMP synthase [glutamine-hydrolyzing]): enables, ISS

GTPase activity (molecular function, GO:0003924)
- DEHA2G13222g (GPN-loop GTPase 3): enables, ISS
- EFT1: enables, ISS

NADH dehydrogenase activity (molecular function, GO:0003954)
- CBR1: enables, ISS

NADPH binding (molecular function, GO:0070402)
- TSC10: enables, ISS

RNA NAD+-cap (NAD+-forming) hydrolase activity (molecular function, GO:0110152)
- RAI1: enables, ISS

RNA binding (molecular function, GO:0003723)
- SET1: enables, ISS
- CWC15: enables, ISS

U6 snRNA binding (molecular function, GO:0017070)
- CWC2: enables, ISS

aminopeptidase activity (molecular function, GO:0004177)
- DEHA2B14960g: enables, ISS

carbamoyl-phosphate synthase (glutamine-hydrolyzing) activity (molecular function, GO:0004088)
- CPA1: enables, ISS

ceramide binding (molecular function, GO:0097001)
- SVF1: enables, ISS

chitobiosyldiphosphodolichol beta-mannosyltransferase activity (molecular function, GO:0004578)
- ALG1: enables, ISS

cytochrome-b5 reductase activity, acting on NAD(P)H (molecular function, GO:0004128)
- CBR1: enables, ISS

cytochrome-b5 reductase activity, acting on NADH (molecular function, GO:0090524)
- CBR1: enables, ISS

cytochrome-c oxidase activity (molecular function, GO:0004129)
- COX1: enables, ISS
- COX3: enables, ISS
- COX2: enables, ISS

cytochrome-c peroxidase activity (molecular function, GO:0004130)
- CCP1: enables, ISS

dUTP diphosphatase activity (molecular function, GO:0004170)
- DUT1 (Deoxyuridine 5'-triphosphate nucleotidohydrolase): enables, ISS

diphosphomevalonate decarboxylase activity (molecular function, GO:0004163)
- MVD1 (Diphosphomevalonate decarboxylase): enables, ISS

dol-P-Man:Man(5)GlcNAc(2)-PP-Dol alpha-1,3-mannosyltransferase activity (molecular function, GO:0052925)
- ALG3: enables, ISS

dolichyl pyrophosphate Glc1Man9GlcNAc2 alpha-1,3-glucosyltransferase activity (molecular function, GO:0042283)
- ALG8: enables, ISS

dolichyl pyrophosphate Glc2Man9GlcNAc2 alpha-1,2-glucosyltransferase activity (molecular function, GO:0106073)
- ALG10: enables, ISS

double-stranded DNA binding (molecular function, GO:0003690)
- DEHA2E16742g: enables, ISS

endopolyphosphatase activity (molecular function, GO:0000298)
- PPN1: enables, ISS

enoyl-[acyl-carrier-protein] reductase (NADPH) activity (molecular function, GO:0141148)
- ETR1: enables, ISS
- ETR2: enables, ISS

epoxide hydrolase activity (molecular function, GO:0004301)
- DEHA2B14960g: enables, ISS

ferrous iron binding (molecular function, GO:0008198)
- DPH3 (Diphthamide biosynthesis protein 3): enables, ISS

glutaminase activity (molecular function, GO:0004359)
- CPA1: enables, ISS

glutathione-disulfide reductase (NADPH) activity (molecular function, GO:0004362)
- GLR1: enables, ISS

histone H3K4 trimethyltransferase activity (molecular function, GO:0140999)
- SET1: enables, ISS

histone acetyltransferase activity (molecular function, GO:0004402)
- ESA1: enables, ISS

histone methyltransferase activity (molecular function, GO:0042054)
- SET5: enables, ISS

iron chaperone activity (molecular function, GO:0034986)
- DPH3: enables, ISS

iron-sulfur cluster binding (molecular function, GO:0051536)
- NAR1 (Cytosolic Fe-S cluster assembly factor NAR1): enables, ISS

isocitrate lyase activity (molecular function, GO:0004451)
- ICL1: enables, ISS

mRNA dihydrouridine synthase activity (molecular function, GO:0106414)
- DUS3: enables, ISS

magnesium ion transmembrane transporter activity (molecular function, GO:0015095)
- MRS2: enables, ISS

methylisocitrate lyase activity (molecular function, GO:0046421)
- ICL1: enables, ISS

microtubule binding (molecular function, GO:0008017)
- NDC80: enables, ISS
- NUF2: enables, ISS

palmitoyl-(protein) hydrolase activity (molecular function, GO:0008474)
- DEHA2D06534g: enables, ISS

peptide 2-hydroxyisobutyryltransferase activity (molecular function, GO:0106226)
- ESA1: enables, ISS

peptide crotonyltransferase activity (molecular function, GO:0140064)
- ESA1: enables, ISS
- GCN5 (Histone acetyltransferase GCN5): enables, ISS

phosphoglycerate kinase activity (molecular function, GO:0004618)
- PGK1: enables, ISS

polynucleotide 5'-hydroxyl-kinase activity (molecular function, GO:0051731)
- GRC3 (Polynucleotide 5'-hydroxyl-kinase GRC3): enables, ISS

pre-mRNA binding (molecular function, GO:0036002)
- CWC2: enables, ISS

protein serine kinase activity (molecular function, GO:0106310)
- ATG1: enables, ISS
- BUD32: enables, ISS
- HOG1 (Mitogen-activated protein kinase HOG1): enables, ISS

protein-cysteine S-palmitoyltransferase activity (molecular function, GO:0019706)
- ERF2: enables, ISS

protein-lysine-acetyltransferase activity (molecular function, GO:0061733)
- HAT1 (Histone acetyltransferase type B catalytic subunit): enables, ISS
- ESA1: enables, ISS
- GCN5: enables, ISS

protein-macromolecule adaptor activity (molecular function, GO:0030674)
- YPT35: enables, ISS

signal peptidase activity (molecular function, GO:0009003)
- SEC11: enables, ISS

single-stranded DNA binding (molecular function, GO:0003697)
- DEHA2E16742g: enables, ISS

snoRNA binding (molecular function, GO:0030515)
- NOP14: enables, ISS

sterol 3-beta-glucosyltransferase activity (molecular function, GO:0016906)
- ATG26: enables, ISS

superoxide dismutase activity (molecular function, GO:0004784)
- SOD1: enables, ISS
- DEHA2E01232g: enables, ISS

tRNA (guanosine(9)-N1)-methyltransferase activity (molecular function, GO:0052905)
- TRM10: enables, ISS

tRNA binding (molecular function, GO:0000049)
- NCS6: enables, ISS

tRNA guanylyltransferase activity (molecular function, GO:0008193)
- THG1 (tRNA(His) guanylyltransferase): enables, ISS

ubiquitin protein ligase activity (molecular function, GO:0061630)
- RAD5: enables, ISS
- RAD18: enables, ISS

zinc ion binding (molecular function, GO:0008270)
- DEHA2B14960g: enables, ISS
- CYM1: enables, ISS

ER to Golgi ceramide transport (biological process, GO:0035621)
- SVF1: involved in, ISS

GMP biosynthetic process (biological process, GO:0006177)
- GUA1: involved in, ISS

attachment of spindle microtubules to kinetochore (biological process, GO:0008608)
- SPC19: involved in, ISS
- DAD3: involved in, ISS
- DAD2: involved in, ISS
- DAM1: involved in, ISS
- DAD1: involved in, ISS

dolichol-linked oligosaccharide biosynthetic process (biological process, GO:0006488)
- ALG8: involved in, ISS
- ALG1: involved in, ISS

error-free postreplication DNA repair (biological process, GO:0042275)
- RAD5: involved in, ISS

iron-sulfur cluster assembly (biological process, GO:0016226)
- NAR1: involved in, ISS

mRNA cis splicing, via spliceosome (biological process, GO:0045292)
- CWC2: involved in, ISS

mRNA splicing, via spliceosome (biological process, GO:0000398)
- CWC15: involved in, ISS

mitochondrial electron transport, succinate to ubiquinone (biological process, GO:0006121)
- DEHA2E13750g: involved in, ISS

mitochondrial magnesium ion transmembrane transport (biological process, GO:0045016)
- MRS2: involved in, ISS

mitotic sister chromatid biorientation (biological process, GO:1990758)
- NDC80: involved in, ISS
- SPC19: involved in, ISS
- DAD3: involved in, ISS
- DAD2: involved in, ISS
- DAM1: involved in, ISS
- DAD1: involved in, ISS

peptide catabolic process (biological process, GO:0043171)
- DEHA2B14960g: involved in, ISS

positive regulation of RNA splicing (biological process, GO:0033120)
- CWC2: involved in, ISS

positive regulation of cell cycle (biological process, GO:0045787)
- CWC2: involved in, ISS

protein N-linked glycosylation (biological process, GO:0006487)
- ALG8: involved in, ISS

protein histidyl modification to diphthamide (biological process, GO:0017183)
- CBR1: involved in, ISS
- DPH3: involved in, ISS
- DPH2: involved in, ISS
- DPH1: involved in, ISS
- DPH5 (Diphthine methyl ester synthase): involved in, ISS

protein localization to membrane (biological process, GO:0072657)
- YPT35: involved in, ISS

protein maturation (biological process, GO:0051604)
- YAE1: involved in, ISS

protein transport along microtubule to mitotic spindle pole body (biological process, GO:1990976)
- SPC19: involved in, ISS
- DAD3: involved in, ISS
- DAD2: involved in, ISS
- DAM1: involved in, ISS
- DAD1: involved in, ISS

protein-FAD linkage (biological process, GO:0018293)
- DEHA2E13750g: involved in, ISS

proteolysis (biological process, GO:0006508)
- CYM1: involved in, ISS

rRNA processing (biological process, GO:0006364)
- GRC3: involved in, ISS

replication fork reversal (biological process, GO:0071932)
- RAD5: involved in, ISS

ribosomal small subunit biogenesis (biological process, GO:0042274)
- NOP14: involved in, ISS

sister chromatid biorientation (biological process, GO:0031134)
- SPC24: involved in, ISS

sphingolipid biosynthetic process (biological process, GO:0030148)
- TSC10: involved in, ISS

spliceosomal snRNP assembly (biological process, GO:0000387)
- CWC2: involved in, ISS

tRNA modification (biological process, GO:0006400)
- THG1: involved in, ISS

tRNA processing (biological process, GO:0008033)
- THG1: involved in, ISS

tRNA thio-modification (biological process, GO:0034227)
- NCS2: involved in, ISS
- NCS6: involved in, ISS

tRNA wobble base 5-methoxycarbonylmethyl-2-thiouridinylation (biological process, GO:0002926)
- CBR1: involved in, ISS
- DPH3: involved in, ISS

tRNA wobble uridine modification (biological process, GO:0002098)
- NCS2: involved in, ISS
- NCS6: involved in, ISS

transcription initiation-coupled chromatin remodeling (biological process, GO:0045815)
- SWR1: involved in, ISS

translesion synthesis (biological process, GO:0019985)
- RAD5: involved in, ISS

Organism: Debaryomyces hansenii CBS767
